Organism: Homo sapiens
Source: Enrichr library Rummagene transcription factors
Set type: gene sets mined from supplementary tables of open-access papers
Resource: https://rummagene.com/

Genes (12):
- ACE (angiotensin I converting enzyme)
- MAPK3 (mitogen-activated protein kinase 3)
- TH (tyrosine hydroxylase)
- CACNA1A (calcium voltage-gated channel subunit alpha1 A)
- GCK (glucokinase)
- TAP2 (transporter 2, ATP binding cassette subfamily B member)
- SCN3A (sodium voltage-gated channel alpha subunit 3)
- IKBKE (inhibitor of nuclear factor kappa B kinase subunit epsilon)
- HCN3 (hyperpolarization activated cyclic nucleotide gated potassium channel 3)
- OPRL1 (opioid related nociceptin receptor 1)
- BCL2 (BCL2 apoptosis regulator)
- KCNJ11 (potassium inwardly rectifying channel subfamily J member 11)

Gene list: PMC10328805-mmc3.xlsx-ST7-Supplemental Table 7 Summary Of Estimated Mendelian Randomization MR Effects Of Drug-Targeted Genetically-Predicted Gene Expression GPGE On Natural Hair Color NR3C2
Study: PMC10328805
